Organism: Homo sapiens
Source: miEAA, NPInter mature

microRNAs (28):
- hsa-miR-595
- hsa-miR-1225-3p
- hsa-miR-183-3p
- hsa-miR-3065-3p
- hsa-miR-4323
- hsa-miR-4500
- hsa-miR-3139
- hsa-miR-3175
- hsa-miR-1-3p
- hsa-miR-28-3p
- hsa-miR-3529-5p
- hsa-miR-4271
- hsa-miR-708-3p
- hsa-miR-3190-5p
- hsa-miR-30d-3p
- hsa-miR-30e-3p
- hsa-miR-424-3p
- hsa-miR-1266-5p
- hsa-miR-1205
- hsa-miR-30b-3p
- hsa-miR-16-1-3p
- hsa-miR-1226-3p
- hsa-miR-98-5p
- hsa-miR-379-3p
- hsa-miR-1224-3p
- hsa-miR-4458
- hsa-miR-30c-1-3p
- hsa-miR-30a-3p

microRNA set: ABCC10
